GO term: adrenomedullin receptor binding
Species: Xenopus tropicalis
Database: Gene Ontology annotations
Description: Binding to an adrenomedullin receptor.
Identifier: GO:0031700
Parent terms: is a G protein-coupled receptor binding
Aspect: molecular function
Evidence codes: IBA biological aspect of ancestor

Genes annotated directly (1):
- adm (adrenomedullin): enables, IBA
